# ABprppppaa

Organism: Caenorhabditis elegans
Source: WormBase anatomy annotations

embryonic cell

Genes expressed here (8):
- egl-18 (Putative transcription factor egl-18): WBPaper00004833
- elt-6 (Transcription factor elt-6): WBPaper00004833
- eor-1 (C2H2-type domain-containing protein;Zinc finger protein): WBPaper00040986
- hcp-3 (Histone H3-like centromeric protein hcp-3): uncertain, WBPaper00005281
- mab-5 (Homeobox protein mab-5): WBPaper00001639
- nhr-2 (Nuclear hormone receptor family member nhr-2): uncertain, WBPaper00002779
- R144.3 (C2H2-type domain-containing protein): WBPaper00040986
- ten-1 (EGF-like domain-containing protein;Teneurin-1;Tox-GHH domain-containing protein): WBPaper00025239

Genes expressed here: enriched, WBPaper00061340 (300):
nhr-225 Y38E10A.14 K02E10.6 K05C4.4 cal-5 vhp-1 dnj-27 F10D7.5 fut-1 smf-1 act-4 pha-4 C37C3.17 nrfl-1 T02C1.2 dve-1 dlg-1 pigg-1 appg-2 arrd-7 lec-8 inx-3 T28F4.4 nprl-2 K02G10.15
B0303.7 mans-2 btbz-2 syx-2 C47D12.4 elt-3 sup-1 par-4 C06E7.4 C18D4.6 Y55D5A.1 fbxc-25 vab-10 W01C8.5 W02A2.9 sec-61.A let-522 mab-20 mdl-1 lec-1 eri-5 arrd-6 glr-9 F36H12.17 ZK1128.7
tsp-17 Y59C2A.2 K11G12.6 R10E11.9 K08H2.4 inx-7 tag-325 pqn-89 C53C11.5 T09B4.4 R01E6.7 gtf-2H4 glit-1 tag-343 nob-1 dlgr-1 ergi-1 nlp-43 F14B8.5 dex-1 fkh-7 txbp-3 ZK402.5 C24A11.1 slc-28.1
F36H5.13 M01A8.1 Y65A5A.1 pgp-2 K08F9.3 R52.5 F13C5.3 nex-2 vps-45 sms-3 W06F12.2 Y41C4A.12 bam-2 nac-2 ZK512.1 T28C12.6 R52.4 nmgp-1 nth-1 ttr-54 mnr-1 degt-1 ZK380.5 cutl-18 zip-12
ltd-1 srlf-1 C27A7.5 M163.8 fbxb-56 F58D5.2 ina-1 srj-6 tank-1 F41H10.5 cutl-16 ZK402.3 vab-9 cpna-3 cfi-1 obr-1 end-3 rig-1 crld-1 pkc-3 F59B10.3 ZK265.7 F43G6.4 unc-6 K04A8.1
F53A2.9 C54E4.4 srlf-27 phf-30 ZK930.2 inpp-5K C10A4.9 mtpn-1 trpa-2 T28D9.1 W03G11.4 noca-1 Y87G2A.16 oma-2 T12G3.4 flcn-1 fos-1 H03G16.5 unc-94 hmr-1 par-3 F26E4.7 cyn-17 ceh-58 pal-1
R05D7.7 shc-1 F36G3.1 T25D3.3 vab-1 C38D4.7 C36B1.9 F21A3.3 VZK822L.2 ZK353.2 T02E9.5 F15D3.9 hmg-11 fbxa-67 F22F4.9 T28C6.10 plr-1 Y71H2AM.25 Y106G6D.8 C07A12.18 C33D9.13 R09D1.12 F52E10.4 sec-62 ttyh-1
C50B8.5 cdl-1 CD4.8 tsp-13 pigx-1 ret-1 kal-1 F46B6.9 F38E1.6 Y39B6A.69 ceh-53 pipp-4P F01F1.15 cnd-1 sym-2 cest-17 C50B8.6 sqv-4 R07G3.7 pes-5 dhs-4 fnip-2 sptl-1 F17A9.4 F40H3.6
F14F7.5 M60.6 mig-2 otpl-3 Y55F3AM.11 R12A1.3 selt-1.1 php-3 cab-1 zfh-2 taf-3 nssp-42 hlh-2 nspb-12 lst-1 ntl-2.2 fax-1 nspg-1 C16D2.1 T16G1.18 C45G9.6 lron-2 Y106G6G.4 F42A10.9 Y48G1C.6
W02H5.8 jun-1 K09C8.2 magi-1 F38A1.8 sptf-2 gpn-1 exc-12 ZK899.2 F07C3.9 R07B1.9 srj-5 mig-14 K08F8.7 cpi-2 F19C6.2 vab-23 atg-4.2 T28C6.3 C06B8.7 vab-15 F43C1.5 Y37A1A.4 sel-10 T01B6.1
lon-2 idpp-15 tmem-39 nhr-206 crb-1 gldi-7 F28B4.4 F22F4.5 F46C3.7 C37H5.13 ZK899.3 F32A5.8 tsp-9 odd-2 mlc-7 rev-1 alfa-1 R05D3.12 rfip-2 srd-32 pcm-1 F47E1.4 F54E2.2 fbxb-5 gpa-17
pqm-1 rabr-1 cog-1 F22E5.1 mab-9 srx-36 F54D1.6 F14B8.6 sma-5 tbc-6 grsp-2 mom-2 ZK177.1 add-1 fkh-8 F48E3.2 C50B8.4 T01C4.8 C27B7.6 skr-17 cutl-3 nlp-45 gly-12 tbc-2 ZC513.2

Identifier: WBbt:0006642
Parent terms: is a embryonic cell
